Organism: Mus musculus
Source: Enrichr library MGI Mammalian Phenotype Level 4 2024
Set type: genes associated with a phenotype
Resource: http://www.informatics.jax.org/

Genes (10):
Ahr Cdkn1a Edar Fgf20 Fgf5 Nsdhl Ovol1 Pkp3 Runx3 Sox2

Set: Abnormal Auchene Hair Morphology MP:0000405
